# ANKHD1-EIF4EBP3

Organism: Homo sapiens
Source: miEAA, NPInter precursor

microRNAs (7):
- hsa-mir-30c-1
- hsa-mir-148a
- hsa-mir-411
- hsa-mir-196a-2
- hsa-mir-320a
- hsa-mir-148b
- hsa-mir-122
